# SKI-758

Organism: Homo sapiens
Source: Probes & Drugs

Targets (4):
- ABL1 (ABL proto-oncogene 1, non-receptor tyrosine kinase): biochemical pActivity 9.4
- EGFR (epidermal growth factor receptor): biochemical pActivity 6.64
- LCK (LCK proto-oncogene, Src family tyrosine kinase): cellular pActivity 7.7
- SRC (SRC proto-oncogene, non-receptor tyrosine kinase): biochemical pActivity 9.11; cellular pActivity 7.82
